Organism: Homo sapiens
Source: Enrichr library PFOCR Pathways 2023
Set type: genes read from a pathway figure of a published paper
Resource: https://pfocr.wikipathways.org/

Genes (9):
MAK, HIF1A, MIF, CXCR2, BAX, BAD, CD44, CD74, CXCR4

Set: PMC7179464 F1
Study: PMC7179464
